Transcription factor: ELK3 (ETS transcription factor ELK3)
Species: Homo sapiens
Database: ChEA3 tissue library, colon
Content: genes co-expressed with the factor in samples of this tissue

Co-expressed genes (300):
PLXND1, SELENON, SHC1, PEAR1, RIPOR1, SEC14L1, SPHK1, A4GALT, PALM2AKAP2, AC255361.1, KDR, PECAM1, ITPRIP, FGD5, GJA1, ABLIM3, LRRC8C, CYB5R3, TIMP2, ASAP1, ADGRL4, AFAP1L1, CSGALNACT1, LRRC32, ANXA5,
LRRC70, ECSCR, ERG, DIPK2B, ZNF521, TGFBR2, RPS6KA2, RHOJ, ENG, BCL6B, ADGRF5, IL6ST, EHD2, PDPN, GNG11, MSN, NUAK1, MAPK11, PRCP, TIE1, FMNL3, RBMS1, TEK, VIM, CDH5,
COL4A1, RAI14, MYCT1, FBXL7, TEAD2, COL4A2, THSD1, PXDN, CNTNAP3P2, PLBD2, MAP4, CHSY1, TUBB6, GNAI2, HYAL2, SOX18, GALNT18, GNA12, CDK2AP1, FLT4, LDB2, ARHGAP31, MAP4K4, NID1, LAMA4,
RDX, TCF4, EPAS1, PXDC1, MYH10, LAMP3, CAV1, TNFAIP1, CALCRL, PDGFB, PDE2A, S1PR1, GPRC5B, CCN1, TM4SF18, SLC41A1, TDRD10, ROBO4, RASIP1, TMEM109, CNN3, NFATC1, SSH1, SLC30A3, CLEC14A,
PPM1F, CDK2AP2P2, SIRPA, CRIM1, PIEZO2, HOMER3, PEA15, PLS3, ADCY4, TAL1, BMP6, EGFL7, SDC3, DEGS1, CNTNAP1, HDAC7, TMEM255B, SH3PXD2B, WWTR1, PARVB, KANK3, PODXL, TCF7L1, CAV2, GRB10,
CDK17, COL18A1, IGFBP4, TBX1, EFEMP1, TSPAN18, ARHGAP23, FKBP1A, RAB11FIP5, P4HA3, SLC12A4, PCDH12, KLHL4, ECE1, DOCK9, RP11-599J14.2, SASH1, THBS1, GIPC3, KCTD12, PIP5K1C, ITGA5, SHE, SRPX, ITGB3,
BICD1, LAMB2, GIMAP8, PTPN12, RP11-435F17.3, STX2, CASP12, BGN, DNAJB4, RPL13AP5, CDH13, MID2, TXNDC5, DIPK1B, TRPV4, PAPLN, NRN1, MYLK2, TMEM235, CCM2L, PPP1R16B, RAB31, CD93, HCRTR1, USP13,
FGFR1, WARS1, CAVIN2, F2R, RBMS2, ARHGEF15, TIMP3, SH2B3, SEMA3G, SLC39A13, TMOD2, RELN, SH3BP5, PIEZO1, HSPG2, ADGRA2, CHST15, LEPR, SNED1, PCDHGB7, MYO5A, RP11-322E11.6, LAMC1, PLSCR4, RASGRF2,
MPDZ, SHROOM4, ARMCX2, NTN4, SKI, HHEX, NR2F1, CARD6, CCDC188, MMRN2, DOCK4, CCN2, ZNF618, NRP1, NBPF8, SH3TC1, CH17-296N19.1, NRG3, FOXC2, GPR4, ESAM, FZD4, STOM, AIDA, PRKAR1A,
SCARA3, AC108463.2, QKI, HECW2, MMRN1, GASK1B, MAP7D3, ARAP3, DENND5A, ART4, ABCA4, PCDHGA9, TGFB1, INKA1, TRIM8, ZNF512B, NRP2, VASH1, HMGN2P15, FCHSD2, DRAM1, DCHS1, FLI1, SLC43A3, GRAP,
RP11-686D22.3, GLRB, L3MBTL3, FJX1, ACVR1, MCAM, WNK1, ZNF532, OR1L8, SRGAP2D, ZC3H7B, CEP170, TIPE3, MARK4, MLLT1, SLC9B2, BCAT1, GRAPL, TBC1D9, HERC2P2, DYSF, SUFU, ATP8B2, MSANTD3, RAMP3,
PAK2, HEG1, EDNRB, CHST14, ESM1, ANGPT2, CYP2AC1P, ARHGEF17, HTR1B, EXOC3L1, FLT1, RTL8B, VWF, RUSC2, PCDHGA12, TLL1, PREX2, RIMKLB, DOCK6, SH3GL1, FNDC4, ZDHHC14, KLHL5, VAT1, MAP3K3
